Organism: Homo sapiens
Source: miEAA, GO Annotations indirect mature

microRNAs (308):
hsa-miR-92a-3p, hsa-miR-3122, hsa-miR-100-5p, hsa-miR-548j-3p, hsa-miR-6511a-5p, hsa-miR-548ar-3p, hsa-miR-6779-5p, hsa-miR-548x-3p, hsa-miR-5047, hsa-miR-6747-5p, hsa-miR-3689b-3p, hsa-miR-4659a-3p, hsa-miR-150-5p, hsa-miR-6762-3p, hsa-miR-6790-3p, hsa-miR-3929, hsa-miR-507, hsa-miR-6870-3p, hsa-miR-302e, hsa-miR-4436a, hsa-miR-3689c, hsa-miR-4252, hsa-miR-4727-3p, hsa-miR-452-3p, hsa-miR-4722-3p,
hsa-miR-4738-3p, hsa-miR-6769b-5p, hsa-miR-604, hsa-miR-548az-3p, hsa-miR-548av-3p, hsa-miR-3170, hsa-miR-4324, hsa-miR-4659b-3p, hsa-miR-597-3p, hsa-miR-1184, hsa-miR-4485-5p, hsa-miR-5193, hsa-miR-595, hsa-miR-6821-3p, hsa-miR-520c-3p, hsa-miR-4514, hsa-miR-18a-3p, hsa-miR-4733-3p, hsa-miR-30c-1-3p, hsa-miR-6747-3p, hsa-miR-1248, hsa-miR-942-5p, hsa-miR-3613-3p, hsa-miR-520a-3p, hsa-miR-4651,
hsa-miR-3177-5p, hsa-miR-520e-3p, hsa-miR-485-5p, hsa-miR-449b-3p, hsa-miR-4638-5p, hsa-let-7b-5p, hsa-miR-6727-3p, hsa-miR-1262, hsa-miR-320a-3p, hsa-miR-140-3p, hsa-miR-7854-3p, hsa-miR-1179, hsa-miR-335-5p, hsa-miR-1247-3p, hsa-miR-4441, hsa-miR-4768-3p, hsa-miR-4731-5p, hsa-miR-6500-3p, hsa-miR-6807-5p, hsa-miR-4742-5p, hsa-miR-5000-3p, hsa-miR-548aq-3p, hsa-miR-4649-3p, hsa-miR-1205, hsa-miR-548g-3p,
hsa-miR-1-3p, hsa-miR-548f-3p, hsa-miR-4757-5p, hsa-miR-186-3p, hsa-miR-670-3p, hsa-miR-106b-5p, hsa-miR-548ae-3p, hsa-miR-324-3p, hsa-miR-219a-1-3p, hsa-miR-544b, hsa-miR-630, hsa-miR-373-3p, hsa-miR-7156-3p, hsa-miR-4673, hsa-miR-4764-5p, hsa-miR-302a-3p, hsa-miR-6809-5p, hsa-miR-30a-5p, hsa-miR-34a-5p, hsa-miR-302c-3p, hsa-miR-4701-3p, hsa-miR-3689a-3p, hsa-miR-1301-3p, hsa-miR-149-3p, hsa-miR-1913,
hsa-miR-520h, hsa-miR-4457, hsa-let-7g-3p, hsa-miR-642a-3p, hsa-miR-5196-3p, hsa-miR-215-5p, hsa-miR-200a-3p, hsa-miR-8084, hsa-miR-4509, hsa-miR-940, hsa-miR-193b-3p, hsa-miR-4433b-3p, hsa-miR-17-3p, hsa-miR-648, hsa-miR-1183, hsa-miR-608, hsa-miR-7106-5p, hsa-miR-526b-3p, hsa-miR-4722-5p, hsa-miR-6760-5p, hsa-miR-6737-5p, hsa-miR-6799-5p, hsa-miR-513c-5p, hsa-miR-4772-3p, hsa-miR-141-5p,
hsa-let-7e-5p, hsa-miR-665, hsa-miR-219b-3p, hsa-miR-191-3p, hsa-miR-7160-5p, hsa-let-7g-5p, hsa-miR-26b-5p, hsa-miR-6819-5p, hsa-miR-4682, hsa-miR-493-3p, hsa-miR-6785-5p, hsa-miR-1200, hsa-miR-6804-5p, hsa-miR-6840-3p, hsa-miR-3152-3p, hsa-miR-374c-3p, hsa-miR-548ah-3p, hsa-miR-4433a-3p, hsa-miR-450b-5p, hsa-miR-302b-5p, hsa-miR-4279, hsa-miR-6752-5p, hsa-miR-3064-3p, hsa-miR-6506-5p, hsa-miR-1273h-5p,
hsa-miR-1468-3p, hsa-miR-17-5p, hsa-miR-519d-3p, hsa-miR-520g-3p, hsa-miR-3125, hsa-miR-1304-3p, hsa-miR-4474-3p, hsa-miR-548e-3p, hsa-miR-342-5p, hsa-miR-6778-3p, hsa-miR-5571-5p, hsa-miR-6792-3p, hsa-miR-372-3p, hsa-miR-6077, hsa-miR-3680-3p, hsa-miR-4798-5p, hsa-miR-6884-5p, hsa-miR-3614-5p, hsa-miR-4801, hsa-miR-20a-5p, hsa-miR-142-3p, hsa-miR-1827, hsa-miR-122-3p, hsa-miR-548aj-3p, hsa-miR-30c-2-3p,
hsa-miR-1288-5p, hsa-miR-891b, hsa-miR-6891-3p, hsa-miR-4645-5p, hsa-miR-1976, hsa-miR-6753-5p, hsa-miR-1281, hsa-miR-647, hsa-let-7a-2-3p, hsa-miR-3658, hsa-miR-30b-3p, hsa-miR-3158-5p, hsa-miR-660-3p, hsa-miR-450a-1-3p, hsa-miR-302d-5p, hsa-miR-6829-3p, hsa-miR-92a-1-5p, hsa-miR-212-5p, hsa-miR-4742-3p, hsa-miR-153-3p, hsa-miR-181b-5p, hsa-miR-6749-3p, hsa-miR-6842-5p, hsa-miR-6855-5p, hsa-miR-6798-5p,
hsa-miR-642b-3p, hsa-miR-6766-5p, hsa-miR-5089-5p, hsa-miR-4694-3p, hsa-miR-6791-3p, hsa-miR-3916, hsa-miR-1237-3p, hsa-miR-6757-5p, hsa-miR-539-3p, hsa-miR-548am-3p, hsa-miR-4460, hsa-miR-4691-5p, hsa-miR-205-5p, hsa-miR-6732-5p, hsa-miR-6741-3p, hsa-miR-7110-5p, hsa-miR-557, hsa-miR-4692, hsa-miR-106a-5p, hsa-miR-1910-3p, hsa-miR-124-3p, hsa-miR-4478, hsa-miR-192-5p, hsa-miR-4664-5p, hsa-miR-146a-5p,
hsa-miR-1307-3p, hsa-miR-3689d, hsa-miR-548a-3p, hsa-miR-5681a, hsa-miR-6808-5p, hsa-miR-6731-5p, hsa-miR-4778-3p, hsa-miR-4330, hsa-miR-148b-3p, hsa-miR-6868-3p, hsa-miR-4744, hsa-miR-6883-5p, hsa-miR-4668-5p, hsa-miR-4793-5p, hsa-miR-6072, hsa-miR-4284, hsa-miR-328-3p, hsa-miR-571, hsa-miR-193a-3p, hsa-miR-5572, hsa-miR-93-5p, hsa-miR-3913-5p, hsa-miR-6788-5p, hsa-miR-485-3p, hsa-miR-6893-5p,
hsa-miR-6756-5p, hsa-miR-218-5p, hsa-miR-7113-5p, hsa-miR-146b-5p, hsa-miR-6515-3p, hsa-miR-514b-5p, hsa-miR-4710, hsa-let-7i-5p, hsa-miR-6513-5p, hsa-miR-877-3p, hsa-miR-4707-3p, hsa-miR-21-5p, hsa-miR-6859-5p, hsa-miR-4424, hsa-miR-4731-3p, hsa-miR-4728-5p, hsa-miR-181b-2-3p, hsa-miR-6890-3p, hsa-miR-548u, hsa-miR-181d-5p, hsa-miR-6769a-5p, hsa-miR-302d-3p, hsa-miR-8085, hsa-miR-4786-5p, hsa-miR-6754-5p,
hsa-miR-6744-3p, hsa-miR-1911-3p, hsa-miR-129-5p, hsa-miR-4275, hsa-miR-6748-5p, hsa-miR-22-3p, hsa-miR-302f, hsa-miR-6780a-5p, hsa-miR-652-3p, hsa-miR-520d-3p, hsa-miR-6881-3p, hsa-miR-302b-3p, hsa-miR-106a-3p, hsa-miR-3174, hsa-miR-1236-3p, hsa-miR-6878-3p, hsa-miR-5589-5p, hsa-miR-6736-5p, hsa-miR-148a-3p, hsa-miR-20b-5p, hsa-miR-4698, hsa-miR-526b-5p, hsa-miR-887-5p, hsa-miR-7161-5p, hsa-miR-520b-3p,
hsa-miR-6812-5p, hsa-miR-4699-3p, hsa-miR-7-5p, hsa-miR-3677-5p, hsa-miR-512-3p, hsa-miR-4270, hsa-miR-6851-5p, hsa-miR-619-5p

microRNA set: positive regulation of interleukin-1 production (GO:0032732)
